Organism: Homo sapiens
Source: Harmonizome dataset GO Cellular Component Annotations 2025
Set type: cellular component
Association: gene-cellular component associations from curated gene annotations
Measurement: association by literature curation

Genes (37):
ATG12, ATG16L1, ATG4B, ATG9A, CHMP1A, CHMP1B, CHMP2A, CHMP2B, CHMP4B, CHMP4C, CHMP5, CHMP6, CHMP7, ENTPD4, GABARAP, GABARAPL1, GABARAPL2, IRGM, JMY, LAMP2, MAP1LC3A, MAP1LC3B, MAP1LC3B2, MAP1LC3C, PRKD1,
RNF103-CHMP3, RUBCNL, SH3GLB1, STX17, TECPR1, TEX264, ULK1, UVRAG, VMP1, WDFY3, WDR81, WIPI1

Gene set: autophagosome membrane
Link: http://amigo.geneontology.org/amigo/term/GO:0000421
